# MP_ABNORMAL_T_CELL_RECEPTOR_V_D_J_RECOMBINATION

Organism: Mus musculus
Source: MSigDB 2026.2.Mm, Mammalian Phenotype Ontology

any anomaly in the process by which T cell receptor V, D, and J, or V and J gene segments, depending on the specific locus, are recombined within a single locus

Members (13):
- Bcl11b (B cell leukemia/lymphoma 11B)
- Cadm1 (cell adhesion molecule 1)
- Dclre1c (DNA cross-link repair 1C)
- Lat (linker for activation of T cells)
- Lig4 (ligase IV, DNA, ATP-dependent)
- Myc (Myc proto-oncogene, bHLH transcription factor)
- Nhej1 (non-homologous end joining factor 1)
- Nudcd3 (NudC domain containing 3)
- Prkdc (protein kinase, DNA activated, catalytic polypeptide)
- Psmb11 (proteasome (prosome, macropain) subunit, beta type, 11)
- Rag1 (recombination activating 1)
- Rag2 (recombination activating gene 2)
- Rnf168 (ring finger protein 168)

Exact source: MP:0008754
